GO term: IgE binding
Species: Homo sapiens
Database: Gene Ontology annotations
Description: Binding to an immunoglobulin of the IgE isotype.
Identifier: GO:0019863
Parent terms: is a immunoglobulin binding
Aspect: molecular function
Evidence codes: IBA biological aspect of ancestor; IDA direct assay; IEA electronic annotation

Genes annotated directly (5):
- FCER1A (Fc epsilon receptor Ia): enables, IDA PMID:10917520; IBA
- FCER2 (Fc epsilon receptor II): enables, IDA PMID:16172256
- MS4A2 (membrane spanning 4-domains A2): contributes to, IEA
- FCER1G (Fc epsilon receptor Ig): contributes to, IEA
- LGALS3 (galectin 3): enables, IDA PMID:2261464; IBA
